# NR1I2 (nuclear receptor subfamily 1 group I member 2)

Organism: Homo sapiens
Source: ChEA3 tissue library, fibroblast
Content: genes co-expressed with the factor in samples of this tissue

Co-expressed genes (300):
RP11-57C19.6, PIGPP3, RP11-119F19.4, GAPDHP33, RP11-178H8.3, RP5-1136G2.1, CTD-2193P3.1, AKR1B1P8, GEMIN2P2, SP140, RP11-552J9.6, TPMTP3, MROH5, RP11-424I3.1, SPATA31A1, NOBOX, CH17-128G5.1, CH507-254M2.4, FAM90A17, TIFAB, KRTAP10-3, FGFR3P5, PRAMEF25, TRIM51BP, TEX47,
OR4B1, FAM90A15, ELOBP3, CETN1, USP17L22, OR10Z1, TRIM51HP, RP11-618M23.1, RP3-408N23.4, KRTAP11-1, SPATA31E3P, FAM8A2P, RP11-216M21.9, RP11-375N15.1, OC90, IFNL4, CST13P, C18orf63, IGLV3-32, RP11-228O6.2, RP5-937E21.1, IL9RP2, SRIP1, CTD-3051L14.14, MRGPRG,
KRT128P, OR13Z3P, NTF6A, MGAT4D, SOCS2P2, ZNF877P, OR9K2, RP11-497J7.4, TRBV7-5, OR51T1, SIGLECL1, OR4A16, CRYGB, SLC25A1P4, KRTAP9-4, RP11-310K10.1, SRMP1, OR5K3, BPIFB2, RP11-111A24.2, OR5J2, RP13-213K19.1, PTF1A, RP11-122C5.2, TAAR1,
RP11-115P21.1, VN1R32P, OR10D5P, DCDC2C, VCX3A, MS4A1, HMGB3P18, OR10J9P, CCER1, NXF4, TBC1D3P1, SLC17A6, LRRC53, RCBTB2P1, RP1-172B20.6, TIMD4, UGT2B10, SERPINA7, OR2L2, OR4N3P, PRPS1P1, RP11-96A1.4, FAM149B1P1, RP11-49K24.9, AC005758.1,
HCG22, RP11-379K17.2, NATP, USP17L6P, CPNE6, TRPC5OS, RP11-361A21.3, RP11-536C10.10, NTF6G, ZBED1P1, GUSBP8, AC068042.1, TBC1D28, FEM1AP3, RP11-206P5.1, ZNF587P1, OR1E2, DAO, CH17-38B12.4, GULOP, SPATA31E2P, AC004899.3, CBLL2, GARIN5B, OR3A3,
ACKR5, CR392000.1, KRTAP21-1, KCNA6, RP11-925D8.3, ADAM7, MROH4P, NLRP6, CYP4F23P, XXBAC-BPGBPG24O18.1, POM121L2, HNRNPA3P11, CTD-2525I3.8, SLC6A19, IGKV1D-33, TCP10L2, CD1E, OR5B2, KRT8P25, LRRC34P2, TEKT1, AC116050.1, TRIM42, FAR2P4, AC118758.1,
RBM22P1, LYZL1, WASF1P1, AF121897.4, FOXN3P1, AC090505.5, AC009541.1, RP11-261B23.2, MTCO3P39, RP11-321E2.2, OR2A14, KCNJ1, RBMXL3, PGBD4P8, DNAI2, TREML4, CEACAM16, RP11-274B18.3, NBPF21P, USP17L11, CDCP2, FOXI1, DUX4L17, ASS1P7, PGAM1P3,
RPL17P45, CTD-2301A4.1, PHB2P1, RP13-225O21.5, PHF2P2, MOS, RP1-281H8.3, SLCO1B1, PHKG1P2, OR51I1, KNOP1P1, MTNR1A, ADAM30, SNRPEP10, RP11-440D17.2, CHRM1, AC136352.2, C3P1, RP11-167P22.5, NWD2, RAD54L2, SOCS5P1, YRDCP1, AC008074.5, MRPL3P1,
GCGR, BNIP5, MARVELD2, GOLGA8DP, RNF133, REXO1L3P, RP11-64C12.9, SDAD1P4, MROH9, CIR1P2, CYP2AC1P, DDX11L5, DRD5, CT476828.20, MROH3P, RP11-698E18.1, FLYWCH1P1, CT476828.21, CT476828.5, RP11-313I2.8, RP3-433G13.1, RP11-429G17.2, RP11-633G11.1, TUBB4BP4, ABHD17AP7,
DNAAF11P1, CTHRC1P1, RP11-478B11.2, PIGPP2, AQP12B, NBPF4, CTB-60E11.12, RP11-298E10.1, MTCO3P5, MRPS17P3, OR5AN1, SSX6P, OR5M13P, KLF2P4, OR5AC1, DRD3, RPL9P25, RP11-146D12.5, RP11-564C4.4, RP11-261B23.1, HMGB1P31, RP11-593F5.1, CLEC4D, RP11-33A14.3, PRSS38,
KRTAP27-1, AC007064.29, RP11-569G9.7, OR2G2, IGLV3-16, OR5K4, RPL35AP22, IGKV2D-14, DUXAP11, CYB5AP5, RP13-177J6.4, EXTL2P1, OR10H5, RP11-419C19.1, RP11-326K13.2, RP11-366M4.15, SLC17A2, ANKRD20A10P, TRAV8-1, RP1-138B7.4, RP11-719K4.3, RP11-252I14.1, RP11-597A11.4, RP11-98H4.4, RP11-443B9.1,
MARS2, TRAV26-2, GLYCAM1, CDC27P1, NEUROD1, SLC32A1, AC063979.1, RP11-560L11.1, RP11-313I2.13, BPIFA2, CTD-2267G17.2, AF213884.1, RPSAP35, MTCYBP31, NLGN3, RP11-93H12.3, NUTM2F, OR5AR1, MTCO1P52, IFNA7, TAAR9, RP3-416J7.1, OR4S2, RP11-583F24.3, RP11-499P1.1
